GO0032731 positive regulation of interleukin 1 beta production
Homo sapiens, miEAA, miRWalk GO mature

microRNAs (18):
- hsa-let-7d-5p
- hsa-miR-1-3p
- hsa-miR-124-3p
- hsa-miR-135a-5p
- hsa-miR-155-5p
- hsa-miR-16-5p
- hsa-miR-17-5p
- hsa-miR-18a-5p
- hsa-miR-192-5p
- hsa-miR-193b-3p
- hsa-miR-195-5p
- hsa-miR-200a-3p
- hsa-miR-215-5p
- hsa-miR-26b-5p
- hsa-miR-335-5p
- hsa-miR-346
- hsa-miR-375-3p
- hsa-miR-98-5p
